GO term: neutral L-amino acid:sodium symporter activity
Species: Macaca mulatta
Database: Gene Ontology annotations
Description: Enables the transfer of a solute or solutes from one side of a membrane to the other according to the reaction: neutral L-amino acid(out) + Na+(out) = neutral L-amino acid(in) + Na+(in).
Identifier: GO:0005295
Synonyms: neutral amino acid:sodium symporter activity
Parent terms: is a amino acid:sodium symporter activity; is a neutral L-amino acid transmembrane transporter activity
Child terms with annotated genes: glycine:sodium symporter activity (2); L-asparagine:sodium symporter activity (1); L-glutamine:sodium symporter activity (1)
Aspect: molecular function
Evidence codes: IEA electronic annotation

Genes annotated directly (3):
- SLC6A15 (solute carrier family 6 member 15): enables, IEA
- SLC38A4 (solute carrier family 38 member 4): enables, IEA
- SLC38A2 (solute carrier family 38 member 2): enables, IEA

Further genes annotated to more specific terms (3):
- SLC6A5 (solute carrier family 6 member 5)
- SLC38A7 (solute carrier family 38 member 7)
- SLC6A9 (solute carrier family 6 member 9)
